Unc5a
Mus musculus, miEAA, miRTarBase mature

microRNAs (6):
mmu-miR-362-3p, mmu-miR-466m-3p, mmu-miR-329-3p, mmu-miR-466i-3p, mmu-miR-466o-3p, mmu-miR-466f-3p
